Joubert syndrome 31
Rattus norvegicus, Rat Genome Database disease ontology annotations

A Joubert syndrome that has material basis in homozygous or compound heterozygous mutation in the CEP120 gene on chromosome 5q23.

Identifier: DOID:0080277
Synonyms: JBTS31
Parent terms: is a Joubert syndrome
Evidence codes: ISO sequence orthology

Genes annotated directly (1):
- Cep120 (centrosomal protein 120): ISO from OMIM; ISO from ClinVar PMID:17576681
